# ZNF727 (zinc finger protein 727)

Organism: Homo sapiens
Source: ChEA3 tissue library, retina
Content: genes co-expressed with the factor in samples of this tissue

Co-expressed genes (300):
NBAS, MYCN, DDX1, DPRXP2, FSCN1P1, ADH5P3, U91328.2, MARK2P15, RP11-365D9.1, OR13A1, RP11-107P7.1, CYP27B1, DHFRP2, HNRNPLP2, NMD3P1, ASCL5, FMO10P, LIN28B, RP11-556G22.1, CBLIF, MTND5P40, RP11-436M15.1, AC005741.2, RP11-293G6__B.8, RP4-668E10.3,
RP1-62D2.4, RP11-567G24.1, SMC6, RAD51AP2, NDUFAF4P4, RP11-613M10.8, CCNL2P1, CTD-2285G11.1, RAPGEF5, C3orf80, CTD-2108O9.4, RPL7L1P2, RP11-735A19.2, PPP4R4, TRIM60P17, GEN1, DOCK8-AS1, CAMKV, CR392000.1, VRK1, RP11-261B23.1, CNN2P10, RP13-395E19.2, H1-6, RP11-296O14.2,
RP11-746P2.6, FRG1KP, ATP5PBP4, CTD-2270N23.1, RP11-32P22.1, RP11-641C17.4, RP1-66H9.1, DUSP2, EGR4, RP11-262H14.5, FMO11P, CDK8, AC005229.5, RBBP4P1, FAAHP1, PRAMEF26, PLPPR5, RP11-602M11.4, RPL7P39, CTD-2007F2.1, PRAMEF9, AC090625.1, RP11-313C15.2, SSU72L6, TPMTP2,
RP11-119H12.4, RP13-395E19.4, NUDT19P5, GPRIN3, RPSAP23, ETV3L, TRIM51CP, AL022397.1, VWC2L, RP11-423F24.3, CCDC88C, CCDC141, KRT18P7, RP11-10A2.1, CTD-2266L18.1, CTD-2526L21.3, ZDHHC22, RP11-367O10.1, CTB-56J15.1, RP11-432M8.8, EIF1P1, GS1-111G14.1, AC055876.1, RP11-310A13.2, RP13-225O21.5,
RP4-735N21.1, MROH9, RP11-18B3.2, RPL4P2, AC090945.1, LHX3, PNPLA1, AC055733.1, AC006499.4, FMO8P, RP11-746P2.3, MTCO3P15, RP1-99E18.2, NIPA2P1, RP11-535M15.2, KNOP1P4, GAMTP2, TRIM49B, PRDX3P4, EDDM3CP, RAP1BP2, TRAF3, HTR6, RP11-641C17.3, TRIM49D1,
FAM43B, RP11-119H12.5, RP11-49G2.4, RP11-429P7.1, RP11-819M15.1, RP11-449H3.2, ACTL8, RP11-5A11.2, TEX15, HAUS1P3, ARL2BPP4, TRMT11, RP11-393M18.5, RP11-261B23.2, CACNA1S, TRIM51G, AGL, AC243790.1, SLC44A1, KCNK5, UROC1, AC008074.5, SNX18P7, SHISAL2B, RP11-241F15.10,
OSTCP8, PRAMEF12, RP11-345I18.4, ENPP7P4, CHCHD4P5, RAB39A, RP4-668E10.2, PPIHP1, AC068135.1, RIPPLY2, MTCO1P15, HMGB1P46, RP11-479I16.2, LA16C-3G11.7, AC005178.1, KLRG2, ZNF679, SSU72L1, CTD-2560C21.1, MTND1P36, SETP10, RCC2P6, RP11-324E6.4, MSH2, H4C10P,
ZNG1A, BRD7P4, ZDHHC23, ARAFP3, CTD-2651C21.3, SLC66A2P1, RP11-73B2.6, AC079355.1, IL2, RP11-578F21.1, SELENOI, CHGA, LZTS1, ROBO2P1, RPL30P7, MTATP6P30, RP11-499P1.1, RP11-50D9.4, RP11-173E2.1, RP11-1217F2.22, RP11-390G14.1, RP11-430C7.2, OLAH, RP11-340I6.4, RP11-445P19.2,
RP11-165N19.2, MTATP6P15, ST8SIA1, RP11-810D13.1, FASTKD1, UGT1A11P, FOXD4, PLEKHG7, RP11-432I13.6, EXTL1, EIF2S3B, RP11-708L7.9, RIOX2, TAS1R1, NR5A1, RP11-478C6.2, AL162151.3, RP11-956A19.1, CRISP2, RP11-592H6.3, AMN, RPL7L1P12, RANBP2, GALNT14, KARS1P1,
RP11-270L13.1, GABRA5, CRYZP2, KDM1B, NUP133, PSMA3P1, LYG2, RP11-1H8.1, RPL5P8, SRPK1, RSL24D1P3, GPR151, RP11-39E3.5, CSNK2A3, DUX4L50, AC124312.1, RP11-406H23.5, CDKAL1, PGAM1P10, RP11-39E3.4, HNRNPMP1, DLAT, SUMO2P14, VENTXP3, SMCO3,
MTHFD2P3, RP11-369K16.1, RP11-74E24.2, CALHM6, FAM163A, NEIL2, RP11-351E7.2, MRPL35P3, PCDHA8, PTGFR, PLPPR4, OR2W6P, RP11-493G17.4, PUS7, RP11-71H17.1, ABCF2P2, FMN2, AC004556.1, RP11-214O14.1, GPHN, FDPSP1, LYPD2, RP11-651K21.1, RP11-458I4.2, RP11-804H8.5,
CTC-422A18.2, COQ10BP2, RP11-467D10.2, DOCK8, RP11-373A6.1, TTN, KCNF1, PCDHAC1, AHCTF1, AC019181.3, RP11-11N6.1, VWCE, SYK, MCC, OR2B2, PPAT, LDHAL6FP, NUPR2, AC092569.2, RP11-844P9.4, LRRC26, LARP4P, DPP10, AC131097.4, EIF4A1P11
